Organism: Mus musculus (genes given as human orthologs)
Source: Harmonizome dataset Allen Brain Atlas Adult Mouse Brain Tissue Gene Expression Profiles
Set type: tissue
Association: gene-tissue associations by differential expression of gene across tissues
Measurement: gene expression by in situ hybridization

High expression (535):
RENBP, DENND6A, SEC13, CDK1, CPLANE2, GTPBP3, COPS9, PTHLH, CGRRF1, IRF1, TFPI2, PKN3, LZTS2, COQ10A, ARPC5L, HCCS, SAMD4A, TSEN15, L3MBTL4, HMGXB4, ADAMTS14, EMID1, JMY, UFM1, ASB13,
MSANTD1, SLC45A4, MRPL47, ITGA9, CCDC85B, PLCD4, PC, GLRX, CDC25A, FHIP2A, TEX30, CYB5R2, MISP, RILP, ARHGAP9, ABCF2, ECSCR, ERI2, NOL9, MTO1, KCNAB3, ERICH1, RABGEF1, PMS2, HGSNAT,
POLR2J, PCDHGB5, MTREX, POLG2, FKBP7, TGFBRAP1, ADAMTSL3, NCF1, TAL2, TBC1D15, PTPMT1, RAMAC, PLGRKT, ZDHHC3, PRR5L, COLEC10, CXCR6, MYH4, TYW1, CEP250, DNAJC18, ZNF449, TTLL1, ZNF454, FBLN7,
GEMIN7, UVRAG, AP1M1, EML4, HAUS3, ZMAT1, ZNF48, MGAT3, USP42, NACC2, PI4K2A, TPRA1, LMBRD1, ACTB, PARP2, NRM, SLC9A1, SFTPC, TLCD3B, LMOD2, SURF2, RHBDD3, DDX56, RAD1, PHOSPHO1,
OSCP1, RAB38, S100A3, ZMYM1, NDUFS6, OSTF1, GEMIN8, RUVBL1, KLHL6, TSEN2, FERMT3, TMEM207, SCRT1, ORC1, MMACHC, CRYGN, BRICD5, MTAP, PPP2R5E, SLC7A2, LMTK1, MTHFD1L, RAB10, PHF6, TNFSF13B,
MTF2, DHX38, SCN4B, PAQR9, SCRN2, CTIF, EVPL, FCHSD2, PGLS, TOP1MT, DMP1, PARD3B, TRPM2, SSTR3, ESRP2, PFN3, RBAK, STAC2, BCAS1, GSR, P2RY2, ZNF654, TRAF3IP3, LOC728637, NFS1,
ASXL2, NEK4, PARVA, RHOBTB1, HAPLN4, PTTG1, JMJD6, TRIAP1, CTSE, KCTD15, SERPINE1, VGLL4, NDUFV1, MUC5B, BLVRA, NECTIN4, OSBPL6, TSC22D2, CDHR3, SMC1A, KLHL40, ABCB9, RRP36, PEDS1, ATP5MF,
CST8, FRAT2, TREX2, EIF4G2, TUFT1, KNOP1, PIGO, RECQL, BPIFC, SLA2, MUCL3, TNK2, ZZZ3, PHOX2B, DSC1, CDCA7, LYSMD2, LTV1, SRPRA, EIF1AD, CEP290, SPIRE2, ASAH2, MYDGF, CCR1,
RRN3, EPC2, DIAPH1, PPIG, JAKMIP2, SARM1, MOB2, ANKRD13C, ACSL6, RPGRIP1L, SCAMP1, LSS, FBXO40, CLEC4A, C6orf47, PTCD3, SNAP25, CIT, DIS3, TNFRSF13B, APEX1, BCL2L15, MARVELD3, MMS22L, IL12RB2,
FBXL15, TMEM126B, POLR1E, PSTPIP2, CPVL, ESYT1, GPAA1, MPHOSPH9, INKA1, S100G, PIGZ, COPS7B, IHH, THEM6, GLP2R, SLC38A9, BET1L, CMPK2, CELSR2, CAVIN3, TBCB, FAF1, CEP295, GPN1, CARD9,
GEM, MAFB, RADX, SIRT2, ABHD17A, HOGA1, MRPS2, BCO1, HECTD1, NABP1, MAEA, JAK1, SF3B4, PLS1, SPARCL1, FLYWCH1, HIP1, C1orf159, CSAD, RANBP3, WDR19, ZNF212, ZC3HC1, FGF18, KHK,
HIBCH, MTA3, POC5, KLK14, RBM12, CTR9, IVD, RASIP1, INTS2, BAZ2A, MEGF11, EVI2A, THRSP, KLF8, KCNRG, TIMM8A, ZGRF1, SNRNP25, IRAK3, CLUH, MRPL45, CABP2, PRIMPOL, TTC36, IL40,
CGNL1, PSMG1, ST3GAL6, MAP1A, HSPB2, GANC, MRPL46, KLHDC9, TSPO2, HAS3, CRACR2B, UFD1, XAF1, CTNNAL1, SUPT4H1, COX11, FUT7, PPP1R3G, SLC44A1, FCER1A, KIF6, MUM1, NIPBL, RPL24, MRPL27,
CHD6, CPM, GPR107, ELP5, EIF1AY, CFAP184, NUDT4, CHCHD7, ZFTA, LRP2BP, NOL6, ACBD6, SDF2, CCSER2, RUNDC1, SAP30L, TRABD, CDX4, HELQ, G6PC2, ABCA9, MMP1, DDX10, HTRA4, SEC11C,
RNASEH2B, CAST, ARL14EP, RNF216, GEN1, PRPS2, CSTPP1, AK8, EP400, PGS1, ZNF146, PROCR, DDA1, EIF1AX, KANK4, NDUFB3, CST9L, P2RX6, SDR9C7, TMEM86B, TEAD2, GLIS2, ABCA1, TRIM37, IRAG2,
UBE2L6, THOP1, UPK1A, KCNJ10, NIF3L1, TTC23, IL13RA2, BARX1, NUP42, PRKCQ, CYP4F8, CAPN2, HMOX2, CCDC70, C1orf116, TSPYL4, EPB41L3, ST8SIA6, ZNF566, KRTDAP, PKLR, DMRT3, S1PR2, VSNL1, RCBTB1,
ATP8A2, PLP1, ACO2, ITGA2, SPRTN, PDE6D, C5orf47, TAF3, KAZALD1, TMEM143, SSC4D, ANK1, CBLC, SSRP1, TBC1D31, TAF1A, FTSJ1, HAPLN1, APBB3, H1-6, POMT1, ULK1, BRIX1, PAQR4, HAT1,
PRRT3, F9, GOLPH3, FNTA, CBX4, DAB2, TSLIG3C, ANXA9, SYNCRIP, ANKH, MSTN, XAB2, MARCHF2, SPDYA, TMEM50B, ENTPD7, CTSB, MTRES1, UQCRHL, LYPD6B, F10, BCL7B, XPO4, VIPR2, SCN1A,
ABCA5, RSPO4, GPR84, C1orf216, DPYSL3, GLUL, TCF15, GMDS, TFDP2, ATP5MJ, PRCP, COQ6, EGFL8, GAS2, ANKRD16, CRYBB1, PGK1, RBM18, SLC12A2, TRADD, TRMT10B, MEP1B, CCR7, LGI2, C2CD3,
CCDC110, EDF1, NUDT5, GJB1, MRPS12, SLC25A33, C2CD2, SMIM8, FBXL18, KCNQ4, GTF2B, TMEM213, DQX1, ATP23, SENP5, LIN28A, FNTB, IQCF5, SRGAP1, PDE11A, CCDC77, NEFH, TIMM50, ZDHHC1, PROSER1,
CYREN, CSNK2B, ZNF366, BPGM, CEP152, PSTK, WDFY2, DAZAP2, RGR, TMEM26, MAP7, RASGRP4, EAF1, C3orf62, PIP4K2A, NEK3, NHERF2, MRPL16, FBXO24, FOXD3, AP5Z1, ARIH2, PEX5L, ATXN2, NRG2,
HPD, TMEM25, SPATA6, RAB3A, BNIP3, WNK4, TANGO2, VARS2, VSX1, PMP22

Low expression (497):
NFKBIL1, DUSP2, GTF2A1, CDC6, GLDC, P2RX2, PPEF1, PSMB10, BPIFB2, NEK8, C16orf78, NLRC5, RMDN3, TBC1D21, TPH2, TMEM64, STEAP3, MESP2, MYCBP, PDCD1, TIPE1, THEMIS, ACTN2, TDP1, CCDC180,
RPL3L, COL8A2, SUCLG2, CPNE2, POU5F1, TXN2, AMER3, NT5DC3, COL8A1, LAS1L, RCN1, MLIP, SLC44A5, CADM2, ZDHHC11, HSPA12B, OR1L6, PRPH2, CDC42EP4, GATA3, TMEM179B, PCCA, SLC66A2, COL4A1, PCDHAC1,
ZW10, MFGE8, PFN4, TMEM107, FAM217B, IL20RA, TMEM229A, FAM181B, UNC5D, TNFSF4, CDH11, CDH1, SCN3B, VWA3A, SUSD1, OR56A3, LINGO2, VRTN, TMEM176B, MRGPRG, CCL5, LDHA, ADAM10, CCND1, ITGAE,
IGSF8, MORN1, SYNPO, D2HGDH, LTBP1, ARL15, SLC2A13, SAP30BP, LTBR, DNAI3, ID2, OMP, FBXW4, KLF6, LRRN2, PCDHGA6, GLCE, SLC13A2, PHYH, OR10Q1, SEMA6C, IFNE, OR2T6, BCL9, CXADR,
FANCD2OS, C1orf50, TLCD2, TMEM109, CBLL1, STUM, FBXL16, GTF3C4, CELF4, LCN6, LRRK2, PBXIP1, GZMA, MMP16, SGSM2, NLRP12, ZER1, TGFB1, SLC25A44, NOS3, MYH13, PPIC, CCDC175, CDH9, COL9A3,
CSNK2A2, CFAP44, GUCY1B1, ADARB2, HPCAL4, GSAP, RAMP2, CNDP1, BCL11A, POGLUT2, AGAP2, MINAR2, PDE7B, DAPP1, ALG10, OR1S1, DXO, CCL25, GSTM1, TOE1, OSBPL3, FAM117B, CDCA4, DRD1, CSTA,
FZD4, AUTS2, TFAP2D, TRMT1, SLC1A5, ZNF286A, RRAS2, NADK, CEBPE, SLC7A13, SRP68, UHRF2, CGREF1, ANKS3, GSX1, TMEM204, NPAS2, BTNL2, PCDHGA3, ARPC2, SERP2, TET2, MARCHF4, CHML, SEC31B,
KLRB1, CNTNAP3, TRUB1, DRC1, DNAH2, OR5A1, TP73, SURF6, RIN1, KRT6B, ZNF648, CAPSL, FLRT1, ZSCAN26, TMEM38A, CARD6, KLHDC8B, WDR86, RAD51D, PAXX, HOOK1, CPSF6, SLC35F4, RGS8, RPL30,
MC3R, GPR132, NEURL4, BEX4, GPR142, MCFD2, IL4R, FOS, SLC39A6, SLC35F1, GRIA1, SLC16A7, PCOLCE, ADAM30, OPN4, UBE2Z, STAG3, KCTD12, GPR153, NEUROG2, HRH3, ADAMTSL1, GPA33, PUM2, KAT8,
SNAP29, SLX9, FER, TOM1, ABL2, NACC1, C1QTNF2, BRIP1, RGMA, NCF2, IRX1, PCDHGA11, GRIK5, RCOR2, STAT4, CXCR4, RIPPLY2, PLA2G3, CACNB3, SPINK8, SH3RF1, PHF13, CPNE7, CBY1, C14orf119,
TRIM8, NFYA, LRRC8D, SH3BGRL3, FERRY3, OTOG, AASS, SEMA3G, TNR, CCDC185, FOXP4, FKRP, ZNF641, CCDC71L, PDYN, PKD1L3, OR4K1, ZNF428, ALG9, PROX1, QRICH2, HSPA2, MDM4, FAM76A, SRD5A2,
MEIOB, ZC3H12B, ADAM17, CIMIP2B, CACNA1D, CCDC138, SESTD1, NLGN2, HIPK2, PTX4, CBX7, TICAM1, ANKRD1, RNF212, ENC1, TMEM171, AK4, ADGB, SRSF2, TMA7, HFM1, ZSCAN5B, NUP153, RBM39, KCNA4,
C2CD4A, LRFN5, IGFBP3, NDUFA7, ID3, PIM1, SNCA, DCX, SOCS2, WNT9A, PREX2, SSR4, DAPL1, C1orf146, RCVRN, CDON, FEM1B, CSF3R, RSPH3, GNRH1, GNAI2, SPINT2, USP50, ZC2HC1B, ACKR2,
CXorf66, NELL2, FBXO48, TMEM220, RNF215, NFATC2IP, PAMR1, FXYD1, CDK5R1, ESYT2, FANCL, ASNSD1, SCN2B, MTA1, GRB7, DNAL4, C11orf91, HCAR1, MN1, TMED1, SLC6A20, LAMB1, SUSD5, RD3, AKT2,
BRD10, SP4, PHF2, MTCH1, KRT8, LCN10, NUMBL, KHSRP, CNTN5, MED13, TMEM47, EBI3, FZD7, COL25A1, TAF6, CCDC134, AMZ1, SCN2A, SLC16A2, RHBDL1, TSPAN31, NFIA, ABHD14A, OSGEP, GPR161,
SHISA2, C6orf141, ZFP36, ACTN1, C1S, COX4I2, ZDHHC7, CYP17A1, COPZ2, ZC3H7B, LOC100129924, ACSS3, GAPT, FBXL19, COL9A2, SLC1A3, ZNF667, AP1S3, AKNA, LAX1, DEFB116, PDE9A, GJA5, CPNE5, AICDA,
NPY, CAMKK2, ZNF25, CERS5, AMT, FOSB, PCSK4, FUBP3, USP12, ZFP36L1, MBD6, PRR14, HUS1B, SPTSSA, CASP2, ARID1B, CTSG, RREB1, TAS2R16, TMEM138, RFX3, SH3KBP1, MYO1B, OTOA, ITM2C,
PTH2R, OR2B11, CYYR1, RFX2, RNF186, PEA15, PNRC2, HES1, PLEKHM1, RPS27L, LY86, SEPHS1, KIT, MYO1H, STX5, KIAA0753, SYT9, CASP7, FZD3, RNPEP, PMEPA1, KCND3, SIM1, FADS2, IL1R1,
MIER2, GABRG3, NBEA, LURAP1, HNF4G, PSD3, MPZL1, COMMD2, RRAGD, GPR20, LPXN, FAM167A, GPC3, C10orf53, UNK, ZNF3, TMEM200A, SLC6A3, SCP2D1, SYT16, RGL3, ASTN1, NIN, TBX3, ALKBH8,
SMOC2, ABCA12, CWC22, SERPINB7, VAX1, GOT1L1, INHBA, SHISA9, SNX30, FRAS1, GPR160, NHLH1, CST7, DOCK7, XRN2, CRYM, SNRNP40, SOX12, SULT6B1, CACNA2D1, PLK2, GRN

Set: r3 part of trigeminal sensory column
